microRNA set: macrophage homeostasis (GO:0061519)
Species: Mus musculus
Database: miEAA, GO Annotations indirect mature

microRNAs (11):
mmu-miR-129-5p, mmu-miR-24-3p, mmu-miR-30a-5p, mmu-miR-30b-5p, mmu-miR-30c-5p, mmu-miR-30d-5p, mmu-miR-30e-5p, mmu-miR-3108-5p, mmu-miR-324-3p, mmu-miR-384-5p, mmu-miR-504-5p
